# TAOK2

Organism: Homo sapiens
Source: Harmonizome dataset Pathway Commons Protein-Protein Interactions
Set type: interacting protein
Association: protein-protein associations from low-throughput or high-throughput protein-protein interaction data
Measurement: association by data aggregation

TAO kinase 2. This gene encodes a serine/threonine protein kinase that is involved in many different processes, including, cell signaling, microtubule organization and stability, and apoptosis. Alternatively spliced transcript variants encoding different isoforms have been described for this gene. [provided by RefSeq, Oct 2011] (NCBI Entrez Gene Database, 9344)

Genes (227):
RCC2 ATM HADHB EIF4A3 MAP3K7 AP2A1 HSPD1 SRP14 TUBB TNKS2 MATR3 SPTBN1 HNRNPU ACTG2 HSPA5 MPRIP CFL1 DBN1 RPL7 SRP9 RPS28 RPL27A DNAJA2 KLHL12 PAWR
LMO7 MYL12A ARPC2 LMNA CBR1 CFL2 SOS1 ELK1 KRT8 SMARCA5 FLNA IMPDH2 ACTG1 SLC25A4 MYO1A IQGAP1 PPP3CA HNRNPF RPS20 PRKDC RPL27 ARPC5 RPS8 PKM MYO1C
ACTN1 MYL6 EPPK1 PHGDH SPECC1 AP2B1 TUBA1B UGDH H4C6 KRT7 PRDX1 RPL31 RPS16 EIF4A1 DLD ACTC1 NEXN SRSF10 HSPA1L GSN TMOD3 GMFB DLST SERPINH1 XRCC6
RPL10 PDCD6 VAV3 NRF1 MEGF10 CORO1B RPS25 DDX5 EEF1G LUZP1 PPP1R12A RUVBL2 RPL21 PLS3 TUBB3 HNRNPK MYO3B RPL4 RPL30 RPS14 RPS23 MAP2K6 EEF1A1 S100A6 SAFB2
RPS15A PLEC RPL23A SPECC1L TPM1 DUT PRMT5 HSPA8 RCHY1 PDLIM7 HNRNPH1 SVIL LIMA1 CD59 CTTN ARPC3 SHMT2 NPM1 H3C2 PABPC1 UBC SCIN MAP2K3 SPTAN1 GSTP1
LUC7L2 MYH10 RPL3 ANXA2 SYNPO FLNB RPS18 DDX39B KRT17 GRB2 H2BC9 RPL18 H2AC19 IPO7 KRT18 PPP6R3 FSCN1 UBB RPS3 TUFM EEF2 RAI14 ILF3 HSPB1 EGFR
UACA ITPR3 RPLP2 TUBA1A RPL26 SSBP1 HNRNPA2B1 FLII SLC25A3 CAMK2D RACGAP1 VAV2 ARPC4 CORO1C SMU1 RPS13 AP2M1 TUBB4B PTBP1 PPP1R9B ACTR2 ABLIM1 LRRFIP2 NUCLEOLIN GSTM1
DHX9 THRAP3 RPS9 RBBP7 RPS3A HSP90AB1 AP2S1 HNRNPA1 RPL24 RPS5 ACTR3 GRWD1 CBLB RUVBL1 MYO1B WDR1 RPL36 GSTM3 PTPN11 CCM2L ANXA6 SNRPD2 RPS26 HTRA1 NONO
ACTN4 DDX6 RPL12 MYH14 HNRNPH2 ABLIM3 RPL35A TUBA4A DYNLL1 ATP5F1A MYO6 ARPC1A RPL23 SHC1 DST DAPK3 CAPZB RPS11 BCLAF1 ATAD3A MYO18A PPIA PCMT1 PPP1CB RPL18A
TPM2 MYH9

Link: http://www.ncbi.nlm.nih.gov/gene/9344
